Gene list: cytoplasmic exosome (RNase complex) (GO:0000177)
Species: Caenorhabditis elegans
Database: WormEnrichr library Coexpression Predicted GO Cellular Component 2018
Set type: genes predicted for the term from their co-expression with genes already linked to it

Genes (36):
- acl-11 (Phospholipid/glycerol acyltransferase domain-containing protein)
- npp-15 (Nuclear pore complex protein 15)
- taf-11.3 (Transcription initiation factor TFIID subunit 11)
- mut-7 (Exonuclease mut-7)
- F52C6.3 (Ubiquitin-like domain-containing protein)
- prp-18 (Pre-mRNA-splicing factor 18)
- plk-1 (Serine/threonine-protein kinase plk-1)
- tbp-1 (TATA-box-binding protein)
- nse-4 (Non-structural maintenance of chromosomes element 4)
- eri-1 (3'-5' exonuclease eri-1)
- rad-54.L (DNA repair and recombination protein RAD54-like)
- dsb-2 (Double-Strand Break factor)
- zim-3 (C2H2-type domain-containing protein)
- tdpt-1 (5'-tyrosyl-DNA phosphodiesterase)
- rpac-40 (DNA-directed RNA polymerases I and III subunit RPAC1)
- ythc-2 (putative ATP-dependent RNA helicase spindle-E)
- htp-3 (HORMA domain-containing protein)
- ego-1 (RNA-directed RNA polymerase)
- ima-1 (Importin subunit alpha-1)
- wago-1 (Argonaute protein wago-1)
- mtcu-1 (TrmE-type G domain-containing protein)
- cku-70 (Ku domain-containing protein)
- chk-1 (Serine/threonine-protein kinase chk-1)
- mre-11 (Double-strand break repair protein mre-11)
- deps-1 (P-granule-associated protein deps-1)
- cep-1 (Transcription factor cep-1)
- smc-5 (Structural maintenance of chromosomes protein 5)
- exo-3 (DNA-(apurinic or apyrimidinic site) endonuclease;exodeoxyribonuclease III)
- msh-2 (DNA mismatch repair proteins mutS family domain-containing protein)
- rpoa-2 (DNA-directed RNA polymerase I subunit RPA2 homolog)
- Y45F3A.9 (rRNA methyltransferase 1, mitochondrial)
- mut-14 (RNA helicase)
- snpc-1.2 (SNAPc (Small Nuclear RNA Activating Complex) homolog)
- pgl-2 (P granule abnormality protein 2)
- rpb-3 (DNA-directed RNA polymerase RpoA/D/Rpb3-type domain-containing protein)
- rad-51 (DNA repair protein RAD51 homolog)
